PMC3470785-NIHMS377161-supplement-6.pdf-6-MAX MAX
Homo sapiens, Enrichr library Rummagene transcription factors

Study: PMC3470785
Set type: gene sets mined from supplementary tables of open-access papers
Resource: https://rummagene.com/

Genes (27):
MMP12, MYB, NFKB1, NEDD4, MET, MYCN, MCF2, MSMB, MPL, MYCL, RAB8A, KMT2A, MMP7, NDUFC2-KCTD14, MMP2, MST1R, NDUFC2, MITF, MUC4, AFF1, MYBL1, MCM3, MYBL2, MOS, MDM2,
MN1, MYCLP1
